# Diabetic Retinopathy

Organism: Homo sapiens
Source: Enrichr library PhenGenI Association 2021
Set type: genes mapped to variants associated with a trait
Resource: https://www.ncbi.nlm.nih.gov/gap/phegeni

Genes (44):
- MYT1L-AS1 (MYT1L antisense RNA 1)
- SORBS1 (sorbin and SH3 domain containing 1)
- KLHDC7A (kelch domain containing 7A)
- RPS14P7 (ribosomal protein S14 pseudogene 7)
- LINC01947 (long independently transcribed non-coding RNA 1947)
- TBX18 (T-box transcription factor 18)
- LOC101928236 (uncharacterized LOC101928236)
- CREB5 (cAMP responsive element binding protein 5)
- LINC00917 (long independently transcribed non-coding RNA 917)
- FSTL5 (follistatin like 5)
- TCF4 (transcription factor 4)
- SMARCE1P2 (SMARCE1 pseudogene 2)
- POP4 (POP4 ribonuclease P/MRP subunit)
- IGSF21 (immunoglobin superfamily member 21)
- ARHGAP22 (Rho GTPase activating protein 22)
- KIAA0825 (KIAA0825)
- OSCP1 (organic solute carrier partner 1)
- MRPS35P3 (mitochondrial ribosomal protein S35 pseudogene 3)
- TAB2 (TGF-beta activated kinase 1 (MAP3K7) binding protein 2)
- LINC00881 (long independently transcribed non-coding RNA 881)
- RNA5SP459 (RNA, 5S ribosomal pseudogene 459)
- LINC01250 (long independently transcribed non-coding RNA 1250)
- TNFRSF13B (TNF receptor superfamily member 13B)
- MAP3K21 (mitogen-activated protein kinase kinase kinase 21)
- RBFOX1 (RNA binding fox-1 homolog 1)
- HS6ST3 (heparan sulfate 6-O-sulfotransferase 3)
- LOC100506023
- RPSAP37 (ribosomal protein SA pseudogene 37)
- LOC339529
- TENM2 (teneurin transmembrane protein 2)
- AMD1P1 (adenosylmethionine decarboxylase 1 pseudogene 1)
- UST (uronyl 2-sulfotransferase)
- PLXDC2 (plexin domain containing 2)
- VSTM2B (V-set and transmembrane domain containing 2B)
- CCNL1 (cyclin L1)
- MPRIP (myosin phosphatase Rho interacting protein)
- KCNK1 (potassium two pore domain channel subfamily K member 1)
- MYSM1 (Myb like, SWIRM and MPN domains 1)
- MIR3678 (microRNA 3678)
- TMEM94 (transmembrane protein 94)
- INSR (insulin receptor)
- GRAMD2B (GRAM domain containing 2B)
- MIR3924 (microRNA 3924)
- UCHL3 (ubiquitin C-terminal hydrolase L3)
